Phenotype: adaxial cell
Species: Danio rerio
Database: ZFIN single-gene phenotypes, by affected structure or process
Description: Muscle precursor cell that is adjacent to the notochord and part of the presomitic mesoderm.
Identifier: ZFA:0000003
Synonyms: adaxial cells
Parent terms: is a anatomical entity; is a cell; part of segmental plate
Aspect: zebrafish anatomy

Genes whose perturbation gives this phenotype (19):
- cap1 (cyclase associated actin cytoskeleton regulatory protein 1): (disorganized) WT + MO1-cap1 ZDB-PUB-070813-30
- cdh15 (cadherin 15, type 1, M-cadherin (myotubule)): (position) AB + MO1-cdh15 ZDB-PUB-031217-2
- cdkn1ca (cyclin dependent kinase inhibitor 1Ca): (decreased amount) WT + MO3-cdkn1ca ZDB-PUB-101222-7; (decreased amount) WT + MO2-cdkn1ca ZDB-PUB-101222-7
- ctsba (cathepsin Ba): (spatial pattern) ctsba<p24bdth/+> (TL) ZDB-PUB-160220-5
- dyrk3 (dual specificity tyrosine phosphorylation regulated kinase 3): (decreased amount) WT + MO1-dyrk3 ZDB-PUB-170712-6
- eaf1 (ELL associated factor 1): (position) AB + MO1-eaf1 ZDB-PUB-090424-17
- eaf2 (ELL associated factor 2): (position) AB + MO1-eaf2 ZDB-PUB-090424-17
- elp3 (elongator acetyltransferase complex subunit 3): (decreased amount) WT + MO1-elp3 ZDB-PUB-200207-22; (decreased amount) WT + MO2-elp3 ZDB-PUB-200207-22
- gli2a (GLI family zinc finger 2a): (absent) gli2a<ty119/ty119> ZDB-PUB-970210-13; (absent) gli2a<ty119/ty119> ZDB-PUB-980903-4; (disorganized) gli2a<ty119/ty119> (AB) ZDB-PUB-070813-30; 2 more
- gpc4 (glypican 4): (shape) gpc4<m119/m119> ZDB-PUB-070920-4
- ift38 (intraflagellar transport 38): (physical object quality) WT + MO2-cluap1 ZDB-PUB-090526-31; (physical object quality) WT + MO1-cluap1 ZDB-PUB-090526-31
- lbx2 (ladybird homeobox 2): (morphology) WT + MO2-lbx2 ZDB-PUB-090217-39
- noto (notochord homeobox): (immature) noto<n1/n1> ZDB-PUB-010705-7; (spatial pattern) noto<n1/n1> ZDB-PUB-200430-5; (mislocalised) noto<n1/n1> ZDB-PUB-010705-7; 1 more
- qkia (QKI, KH domain containing, RNA binding a): (physical object quality) qkia<t31954/t31954> ZDB-PUB-110429-22; (mislocalised) qkia<t31954/t31954> ZDB-PUB-110429-22
- shha (sonic hedgehog signaling molecule a): (physical object quality) shha<tbx392/tbx392> ZDB-PUB-010705-7; (immature) shha<tbx392/tbx392> ZDB-PUB-010705-7; (decreased amount) shha<tbx392/tbx392> ZDB-PUB-101222-7
- smo (smoothened, frizzled class receptor): (decreased amount) AB + MO8-smo ZDB-PUB-170805-1; (absent) smo<b641/b641> ZDB-PUB-200430-5
- tbxta (T-box transcription factor Ta): (immature) tbxta<b160/b160> ZDB-PUB-010705-7
- tnpo1 (transportin 1): (decreased amount) AB + MO1-tnpo1 + MO2-tnpo1 ZDB-PUB-170805-1
- vangl2 (VANGL planar cell polarity protein 2): (shape) vangl2<m209/m209> ZDB-PUB-070920-4
